# abnormal branching involved in ureteric bud morphogenesis

Organism: Mus musculus (genes given as human orthologs)
Source: Harmonizome dataset MPO Gene-Phenotype Associations
Set type: phenotype
Association: gene-phenotype associations from phenotyping studies of knockout mice
Measurement: association by various assays depending on phenotype

anomaly in the process in which the branching structure of the ureteric bud is generated and organized (Mammalian Phenotype Ontology, MP_0010981)

Genes (41):
ATMIN, BAG6, BCL2, CDH4, CTNNBIP1, DCHS1, DLG1, EMX2, FAT4, FGF7, FGFRL1, FOXD1, FRAS1, GDF11, GDNF, GFRA1, GPC3, GREM1, HS2ST1, ILK, ITGA8, KIF26B, LAMA5, LGR4, LRP4,
MMP14, MMP17, NOTCH2, NPNT, PARVA, PAX2, PBX1, PLXNB1, RET, SALL1, SIX2, SPRY1, TCF21, TRPS1, WNT11, WNT9B

Link: http://www.informatics.jax.org/searches/Phat.cgi?id=MP:0010981
